CGB8 (Homo sapiens): relations recorded in MSigDB transcription factor motif sets

CGB8 has its expression controlled by EGR1; EGR2; EGR3; MAZ.